Gene list: ALEXANDERCELLS
Species: Homo sapiens
Database: Harmonizome dataset CCLE Cell Line Gene Expression Profiles
Description: cell line derived from liver (Cancer Cell Line Encyclopedia)
Set type: cell line
Association: gene-cell line associations by differential expression of gene across cell lines
Measurement: gene expression by microarray

High expression (463):
FGA, SPESP1, FGG, PAH, ELOVL2, AGTR1, IBTK, KLF17, FGF22, LILRB5, INSRR, C2orf72, PRM1, RP2, OR4D1, TCIM, NCKAP1, CA7, TTC39C, MAGEA4, DMRTA1, KRT222, G6PC1, FGB, ONECUT1,
ABCD3, SCML1, MRS2, LOC221122, HCCS, VTN, KNCN, PDHA2, PDE8A, LOC100506679, CPS1, SERPINA1, ARHGEF39, PPP1R2, SHPK, SAGE1, F13B, CRH, C8G, SPACA1, TMEM9, AGT, SYAP1, DDX43, RPGR,
PTP4A1, PPP2R1B, BORCS7, CMPK1, SLC2A2, SCML2, LOC340107, TAT, RPS6KA3, LRRC40, SSUH2, UGT2A3, GLUD2, CNTN1, CSGALNACT1, MBTPS2, AURKA, SDS, EIF1AX, IGLON5, RELN, NAT8, CPD, RRS1, OR1J2,
OR52A1, SERPINA6, CPS1-IT1, OFCC1, LINC01588, KLB, CPB2, KCNQ1DN, BORCS8, KCNC3, ZFX, DONSON, EIF2S3, ZBTB20-AS1, ATP5PF, C5, HOXD12, SLC5A9, PAQR9, ARL10, APOB, BKGD, PRR32, PZP, SLC17A8,
TSPEAR-AS2, TSPO2, EIF5A2, SMARCA1, PRDX4, PIEZO2, RIC8B, LPGAT1, OR1C1, CCDC68, CFTR, DCAF4L2, MAGT1, SLC51B, OOEP, APOH, AMBP, PECR, APOM, LOC145694, C1QA, KPNA2, IREB2, TMED6, CHRD,
KLHL15, LINC02905, CHST9, PIGA, CNGA4, ALDH1A1, PRDM9, AKR1D1, MID1, LGR4, ASGR1, RWDD3, MAP3K8, ADH1A, TCEAL9, CIMIP2B, A2M, CDH20, HTN3, HABP2, INSL5, GLYAT, GPC5, TRBV24-1, TSGA13,
IDI2, CHRNA2, KLHL10, EEIG2, FAM170A, TEKT1, EPB41L5, TF, A1CF, APOC3, SERPINA10, TMED5, CMA1, RPL10, PON2, TEX47, SDSL, LOC145837, CCDC50, HOXA1, CSHL1, KRTAP9-4, DNAI2, ASCL3, NPTN,
SIK2, DHRS7C, BANF2, LOC100506368, ASGR2, APOA2, ITIH2, SPATA31F2P, LIN28B, DNAH12, MBL2, VAT1L, LOC100131655, MPHOSPH8, PCDH11X, HACD3, PON3, NXF5, TXLNG, LOC100129476, CCL21, C3orf49, F2, MTTP, AFP,
DNAJC10, CRYZ, SLC17A5, RFK, C8A, C11orf40, LOC284788, HCG9, HPX, SEPHS2, SLC25A15, SOAT1, LOC100507403, CCNB3, F7, ETFA, SMIM13, INSL6, RTKN, TMEM105, MYOM1, PRDM12, THPO, SLC35D2, IFNAR2,
GTPBP4, SLC16A11, PCYOX1, CRYGC, TXNDC12, ARHGEF12, DEFB118, MKRN7P, LEAP2, CSH1, LINC00482, B3GAT1-DT, CEMIP2, PRODH2, PHYH, TMEM252, ACOT9, LGSN, KIF23, LALBA, APCS, SIK1, WFDC10A, TMEM245, ADAM6,
LOC400548, PPIB, GCLM, LOC100507506, RGN, DCPH1, FSHR, PCAT4, WWC2-AS2, UGT2B4, CYP2W1, CGA, DNM1P46, NFE2L2, EIF2AK4, NR2C2AP, SSC5D, WFDC9, RBPMS, KIR2DS4, FLJ40288, TCF21, BAAT, EIF5B, NLRP14,
SLC22A8, DOK4, LOC100506922, OSGIN2, FZD5, ALB, APOA1, ZACN, ZNF257, TAS2R1, GOLM2, DRC5, NCEH1, VCP, CCDC185, SULT1C4, MEIOB, ADH6, ART1, TM4SF5, ACSM1, PIR, ARMC6, TAS1R1, TMEM156,
MAN1A1, CES1P1, VPS54, MAGI1-IT1, KRT85, SERPINF2, LANCL1, VPS33A, LOC100506718, CMTM8, LIPF, DACT2, RNF128, TEX56P, SYPL2, TM4SF4, TAAR3P, C8B, NQO2, ACOT12, FBXO40, MMP26, FCAR, ORM1, TTR,
AHSG, PUDP, KIF4A, FEZF2, AGPS, SPPL2A, ROBO1, GLP1R, FGL1, TRNP1, LOC100288123, SOFU1, PRB1, CLDN1, NR5A2, IAPP, ANGPTL8, MYORG, SLC35D1, LOC100506731, CHCT1, MYOC, UBD, EREG, SLC4A2,
PRKAA2, ACKR5, KLHL40, RFX6, ORM2, TM6SF2, SPATA8, RNF17, TLCD4, TRIML1, CDC20B, SLC30A10, DNMT3L, LOC100507630, MESD, PMCHL1, NUTM1, ANKUB1, OTC, LINC00189, CNTFR, OR5I1, KLRC3, FMO5, RSPH9,
CFLAR-AS1, TTTY11, GPR26, OR10H1, TTC23L, CTRB2, PDZD7, F10, CCPG1, MIGA1, SPACA3, SLC30A6, NLGN4X, TUBA8, TMEM86B, PLA2G1B, SHISA7, SERPING1, CHRND, ANKRD60, IGHV1-2, TTLL2, POU3F4, ZNF683, PDE3A,
ADIG, KAAG1, DLAT, SLC23A1, C3P1, IGFBP1, LOXHD1, CLPX, KY, LOC100506125, CCDC34, SLC8B1, MTUS1, F11, DNAJC22, TMEM161A, UBE2Q2, DRICH1, FAM8A1, ABCG2, NTS, PDHA1, NUDT19, GPC3, HSPA1L,
ADAM5, ABCC2, HNF4A, HPD, GAS8-AS1, KCNF1, LOC100505727, ARL5B, EPS8, SPATA17, LACRT, BEND2, RIPK2, ETNPPL, SPSB2, C10orf53, GATA4, DUSP9, LBP, TRIM40, FAM199X, TSPAN7, PFKFB3, CROCCP2, ACP4,
PROC, FBXO39, FTL, DSCAM-AS1, CACFD1, C6, CALB1, MYH11, PHKA2, CHRNB2, HTR3B, LOC100130548, NLRP9

Low expression (200):
LRBA, MRPL47, TPT1, SIN3B, GPALPP1, DNAJC19, METTL22, CCNG2, ATP5PB, DNAL4, PIK3CA, NUCKS1, USP4, C1QTNF3, SLC25A38, UHRF2, DACH1, KLHDC10, NDUFB5, FXR1, RAB40C, CIRBP, N4BP1, TRPC6, IGLV2-14,
HSPBAP1, GPR135, RBM23, PCDHGB7, CHMP4A, ZNF639, TBL1XR1, PSKH1, CNTD1, SETD1A, ZNF148, PI4KA, NDUFA13, UROS, AKR7A3, CES2, CCP110, FBXL14, DMAP1, RNPC3, IFT46, TRAPPC5, CAMKK2, MYO9B, WDR83OS,
CARF, RBPJ, PPIP5K1, KMT5A, RWDD2B, OXCT1, C20orf96, CRAMP1, ARHGEF1, PRR35, ASTE1, CAPN15, TENT4A, PCIF1, DLEU2, ADCK5, RALGDS, CHID1, C1orf74, COG4, MECR, MRGPRX3, ZZEF1, CREBBP, LSG1,
TAMALIN, SMARCA4, DPYSL2, DOC2A, DHRS4-AS1, PRRC2B, ABHD18, ZCCHC3, SPTLC2, ZC3H6, ZBTB25, JAK2, VIPAS39, MED16, WDR70, VIP, BMP3, RPE65, SNX29, BBS2, TTC9B, SDHAF4, CYB561D1, PPBP, PANK4,
TMEM260, RAI1, TBC1D20, TOR2A, DLST, INPP5B, MCAT, TMEM232, ADO, SLC25A37, SEC22A, SRRM2, ZNF22, MRPL36, MTHFD2L, LOC100506388, EIF3L, SSH2, TSC2, TSC22D1-AS1, MAP6D1, LOC100505478, DMAC1, CUX1, INPP5E,
RNF166, CSNK1G2, PEX14, MARVELD1, DNM2, PSMA8, RSRP1, SPINK13, SLC9A1, ITPK1-AS1, C2orf42, TREH, MOSMO, FLNB, RBCK1, TMEM39B, LDB1, PLXNA3, COG3, NSUN3, ZXDC, KXD1, PCDHB7, BRPF1, NR1D2,
PCDHB3, RTL10, CCNI, KBTBD2, IFI27L2, ADNP, STX10, ISY1, NAPB, CCT5, ZNF747, MFN1, ACOT8, NWD2, UFSP2, ZNF211, LRRC2, PDPR, RCBTB2, DUOXA2, LOC100506325, LRRC37A3, SETD5, C12orf43, MPG,
ZSCAN30, HIPK2, OSCAR, DAOA-AS1, LY6G5C, HK2, SARS1, BTBD7, STK39, ARB2A, CDADC1, DAGLB, KCNAB3, DCUN1D3, VAC14, SCMH1, LUC7L, CCNL2, TRMT5, CD2BP2, RABEP2, VPS28, ZNF7, ZNF627, TTLL5
